AAC codon-amino acid adaptor activity
Drosophila melanogaster, Gene Ontology annotations

A triplet codon-amino acid adaptor activity that recognizes an AAC codon.

Identifier: GO:0033442
Parent terms: is a triplet codon-amino acid adaptor activity
Aspect: molecular function
Evidence codes: ISM sequence model

Genes annotated directly (10):
- tRNA:Asn-GTT-1-2 (transfer RNA:Asparagine-GTT 1-2): enables, ISM PMID:26673694
- tRNA:Asn-GTT-1-3 (transfer RNA:Asparagine-GTT 1-3): enables, ISM PMID:26673694
- tRNA:Asn-GTT-1-7 (transfer RNA:Asparagine-GTT 1-7): enables, ISM PMID:26673694
- tRNA:Asn-GTT-1-9 (transfer RNA:Asparagine-GTT 1-9): enables, ISM PMID:26673694
- tRNA:Asn-GTT-1-10 (transfer RNA:Asparagine-GTT 1-10): enables, ISM PMID:26673694
- tRNA:Asn-GTT-1-5 (transfer RNA:Asparagine-GTT 1-5): enables, ISM PMID:26673694
- tRNA:Asn-GTT-1-8 (transfer RNA:Asparagine-GTT 1-8): enables, ISM PMID:26673694
- tRNA:Asn-GTT-1-1 (transfer RNA:Asparagine-GTT 1-1): enables, ISM PMID:26673694
- tRNA:Asn-GTT-1-4 (transfer RNA:Asparagine-GTT 1-4): enables, ISM PMID:26673694
- tRNA:Asn-GTT-1-6 (transfer RNA:Asparagine-GTT 1-6): enables, ISM PMID:26673694
